Organism: Caenorhabditis elegans
Source: WormEnrichr library InterPro Domains 2019
Set type: genes whose proteins contain a domain or belong to a family

Genes (28):
acc-1, acc-2, acc-3, acc-4, acr-16, acr-2, acr-23, acr-3, acr-5, acr-7, cup-4, deg-3, des-2, eat-2, exp-1, gab-1, glc-1, glc-2, lev-1, lgc-4, lgc-46, lgc-50, lgc-57, pbo-5, pbo-6,
unc-29, unc-38, unc-63

Gene set: Neurotransmitter-gated ion-channel ligand-binding domain
